Signaling by activated point mutants of FGFR1
Homo sapiens, Harmonizome dataset Reactome Pathways 2014

Link: http://www.reactome.org/PathwayBrowser/#/R-HSA-1839122
Set type: pathway

Genes (11):
- FGF23 (fibroblast growth factor 23)
- FGF1 (fibroblast growth factor 1)
- FGF8 (fibroblast growth factor 8)
- FGF2 (fibroblast growth factor 2)
- FGF4 (fibroblast growth factor 4)
- FGF5 (fibroblast growth factor 5)
- FGF6 (fibroblast growth factor 6)
- FGF9 (fibroblast growth factor 9)
- FGF17 (fibroblast growth factor 17)
- FGF20 (fibroblast growth factor 20)
- FGFR1 (fibroblast growth factor receptor 1)
